Brugada syndrome 8
Xenopus laevis, Alliance of Genome Resources disease annotations

A Brugada syndrome that has material basis in heterozygous mutation in the HCN4 gene on chromosome 15q24.

Identifier: DOID:0110225
Synonyms: BRGDA8
Parent terms: is a Brugada syndrome
Evidence codes: IEA electronic annotation

Associated genes (2):
- hcn4.S (hyperpolarization activated cyclic nucleotide gated potassium channel 4 S homeolog): implicated via orthology, IEA based on HCN4 (Hsa)
- hcn4.L (hyperpolarization activated cyclic nucleotide gated potassium channel 4 L homeolog): implicated via orthology, IEA based on HCN4 (Hsa)
